long-chain fatty acid transporter activity (GO:0005324)
Mus musculus, miEAA, GO Annotations indirect mature

microRNAs (27):
- mmu-miR-1195
- mmu-miR-129-1-3p
- mmu-miR-129-2-3p
- mmu-miR-15a-5p
- mmu-miR-1896
- mmu-miR-1971
- mmu-miR-1981-5p
- mmu-miR-201-5p
- mmu-miR-24-3p
- mmu-miR-29a-3p
- mmu-miR-3064-5p
- mmu-miR-3082-5p
- mmu-miR-3085-3p
- mmu-miR-3087-3p
- mmu-miR-3089-5p
- mmu-miR-3110-5p
- mmu-miR-345-3p
- mmu-miR-3470b
- mmu-miR-34b-5p
- mmu-miR-362-5p
- mmu-miR-501-5p
- mmu-miR-5125
- mmu-miR-541-5p
- mmu-miR-665-3p
- mmu-miR-706
- mmu-miR-804
- mmu-miR-9-5p
